V(D)J Recombination Activation
Homo sapiens, Enrichr library Elsevier Pathway Collection

Set type: genes taking part in a curated pathway
Resource: http://www.transgene.ru/disease-pathways/

Genes (35):
PLCG2, STAT5A, FOXO1, TRAF6, IL7R, FLT3LG, BLNK, IL7, ITPR1, MALT1, TCF3, NFKBIA, CD40LG, BTK, MAPK3, BCL10, CARD11, MAP3K7, CD40, LYN, LEF1, PAX5, STAT5B, IL2RG, PRKCQ,
SYK, EBF1, FLT3, MAPK1, RAG2, JAK3, PLCG1, JAK1, MYB, RAG1
